GO term: synaptic assembly at neuromuscular junction
Species: Gallus gallus
Database: Gene Ontology annotations
Description: The assembly of a synapse at a neuromuscular junction.
Identifier: GO:0051124
Parent terms: is a synapse assembly; is a neuromuscular junction development; is a developmental growth
Aspect: biological process
Evidence codes: IBA biological aspect of ancestor; IEA electronic annotation

Genes annotated directly (2):
- LRP4 (LDL receptor related protein 4): involved in, IEA
- EFHC2 (EF-hand domain containing 2): involved in, IBA
